Organism: Gallus gallus
Source: Gene Ontology annotations
Aspect: biological process
Evidence codes: IBA biological aspect of ancestor; IEA electronic annotation

Genes annotated directly (4):
- A0A8V0Y8Z7: involved in, IEA
- IPPK (inositol-pentakisphosphate 2-kinase): involved in, IBA
- PPIP5K1 (diphosphoinositol pentakisphosphate kinase 1): involved in, IBA
- PPIP5K2 (diphosphoinositol pentakisphosphate kinase 2): involved in, IBA

Genes annotated directly: involved in, IEA; IBA (5):
IP6K1, IP6K2, IP6K3, ITPKA, ITPKC

GO term: inositol phosphate biosynthetic process
The chemical reactions and pathways resulting in the formation of an inositol phosphate, 1,2,3,4,5,6-cyclohexanehexol, with one or more phosphate groups attached.
Identifier: GO:0032958
Synonyms: inositol phosphate anabolism; inositol phosphate biosynthesis; inositol phosphate formation; inositol phosphate synthesis
Parent terms: is a inositol phosphate metabolic process; is a polyol biosynthetic process; is a organophosphate biosynthetic process
